# PD227825

Organism: Homo sapiens
Source: Probes & Drugs

Targets (6):
- ALDH1A1 (aldehyde dehydrogenase 1 family member A1): biochemical pActivity 5.4
- KMT2A (lysine methyltransferase 2A): biochemical pActivity 4.9
- LMNA (lamin A/C): biochemical pActivity 8.35
- MAPT (microtubule associated protein tau): biochemical pActivity 5.6
- MEN1 (menin 1): biochemical pActivity 4.9
- RORC (RAR related orphan receptor C): biochemical pActivity 4.75
